cellular response to corticosterone stimulus
Homo sapiens, Gene Ontology annotations

Any process that results in a change in state or activity of a cell (in terms of movement, secretion, enzyme production, gene expression, etc.) as a result of a corticosterone stimulus. Corticosterone is a 21 carbon steroid hormone of the corticosteroid type, produced in the cortex of the adrenal glands. In many species, corticosterone is the principal glucocorticoid, involved in regulation of fuel metabolism, immune reactions, and stress responses.

Identifier: GO:0071386
Parent terms: is a response to corticosterone; is a cellular response to glucocorticoid stimulus; is a cellular response to mineralocorticoid stimulus; is a cellular response to alcohol; is a cellular response to ketone
Aspect: biological process
Evidence codes: IEA electronic annotation

Genes annotated directly (1):
- FOXO3 (forkhead box O3): involved in, IEA
